Organism: Homo sapiens
Source: Enrichr library Elsevier Pathway Collection
Set type: genes taking part in a curated pathway
Resource: http://www.transgene.ru/disease-pathways/

Genes (14):
THPO, NKX2-1, PAX8, LHX6, RET, SMAD3, L1CAM, SLC5A5, TERT, TPO, TSHR, NCAM1, CD19, TG

Gene set: PAX8 Targets in Thyroid Dysgenesis (Hypothesis)
